Set: PMC11462941-CAS-115-2947-s001.pdf-62-PAX6_PAX6
Species: Homo sapiens
Database: Harmonizome dataset Rummagene Transcription Factor Associations 2026
Study: PMC11462941
Set type: transcription factor
Association: gene-transcription factor associations from automated text-mining of biomedical literature
Measurement: association by text-mining

Genes (51):
MRPS17 ZNF365 PRKDC TMTC2 HERC2 KCNH2 PATJ APRT GALK1 ATP13A3 INO80D TDRD7 CROCC TRIM24 FARP2 MYBBP1A SKA2 STX7 ZNF784 GDF6 AMT PEX26 ZC3H4 FN3KRP CEP63
ACCS SECISBP2 CLASP2 PRKCA UQCRC1 SLC33A2 HADH HS6ST1 CHRM4 MECOM SLC6A6 ZNF395 SRRM1 ACOT7 MTDH TTC38 CEP128 ZNF850 CYB561A3 ERAP1 PTRHD1 BMP3 SKA1 ULK2 KIF5B
CD164
